# SLC25A32

Organism: Homo sapiens
Source: Enrichr library BioPlex 2017
Set type: proteins that physically interact with the named protein or belong to its complex
Resource: http://bioplex.hms.harvard.edu/

Genes (13):
- TCEA1 (transcription elongation factor A1)
- LASP1 (LIM and SH3 protein 1)
- PNPO (pyridoxamine 5'-phosphate oxidase)
- PLS1 (plastin 1)
- CCDC25 (coiled-coil domain containing 25)
- NEDD8-MDP1 (NEDD8-MDP1 readthrough)
- SPAG7 (sperm associated antigen 7)
- IRGQ (immunity related GTPase Q)
- CBFB (core-binding factor subunit beta)
- PLPBP (pyridoxal phosphate binding protein)
- DENR (density regulated re-initiation and release factor)
- PMVK (phosphomevalonate kinase)
- CTH (cystathionine gamma-lyase)
